intracellular canaliculus
Rattus norvegicus, Gene Ontology annotations

An apical plasma membrane part that forms a narrow enfolded luminal membrane channel, lined with numerous microvilli, that appears to extend into the cytoplasm of the cell. A specialized network of intracellular canaliculi is a characteristic feature of parietal cells of the gastric mucosa in vertebrates.

Identifier: GO:0046691
Synonyms: canalicular membrane
Parent terms: is a cellular anatomical structure; part of apical plasma membrane
Aspect: cellular component
Evidence codes: IDA direct assay; IEA electronic annotation; IMP mutant phenotype; ISO sequence orthology

Genes annotated directly (5):
- Abcc2 (ATP binding cassette subfamily C member 2): located in, IDA PMID:19027009
- Abcb11 (ATP binding cassette subfamily B member 11): located in, IDA PMID:11113123; IMP PMID:15121884; IDA PMID:19027009
- Kcna5 (potassium voltage-gated channel subfamily A member 5): located in, IDA PMID:17496801
- Mip (major intrinsic protein of lens fiber): located in, IDA PMID:11932260
- Aqp8 (aquaporin 8): located in, IDA PMID:11436986; IDA PMID:11932260; IDA PMID:12774023; IEA; 1 more
